Disease: optic atrophy 12
Species: Rattus norvegicus
Database: Alliance of Genome Resources disease annotations
Description: An optic atrophy that is characterized by slowly progressive visual impairment with onset usually in the first decade and that has material basis in heterozygous mutation in the AFG3L2 gene on chromosome 18p11.
Identifier: DOID:0080840
Synonyms: OPA12
Parent terms: is a autosomal dominant disease; is a Hereditary Optic Atrophies
Evidence codes: IEA electronic annotation

Associated genes (2):
- Afg3l1 (AFG3 (ATPase family gene 3)-like 1): implicated via orthology, IEA based on AFG3 (Sce), YTA12 (Sce)
- Afg3l2 (AFG3 like matrix AAA peptidase subunit 2): implicated via orthology, IEA based on AFG3 (Sce), AFG3L2 (Hsa), YTA12 (Sce)
